Organism: Homo sapiens
Source: Human Phenotype Ontology gene annotations

Genes with this phenotype in their diseases (12):
- BRCA2 (BRCA2 DNA repair associated): Nephroblastoma (ORPHA:654, occasional)
- CTR9 (CTR9 component of Paf1/RNA polymerase II complex): Nephroblastoma (ORPHA:654, occasional)
- DIS3L2 (DIS3 like 3'-5' exoribonuclease 2): Nephroblastoma (ORPHA:654, occasional)
- GPC3 (glypican 3): Nephroblastoma (ORPHA:654, occasional)
- H19 (H19 imprinted maternally expressed transcript): Nephroblastoma (ORPHA:654, occasional)
- POU6F2 (POU class 6 homeobox 2): Nephroblastoma (ORPHA:654, occasional)
- PTEN (phosphatase and tensin homolog): Cowden syndrome 1 (OMIM:158350)
- REST (RE1 silencing transcription factor): Nephroblastoma (ORPHA:654, occasional)
- SRCAP (Snf2 related CREBBP activator protein): Floating-Harbor syndrome (ORPHA:2044, occasional); Floating-Harbor syndrome (OMIM:136140, 1/13)
- TRIM28 (tripartite motif containing 28): Nephroblastoma (ORPHA:654, occasional)
- TRIP13 (thyroid hormone receptor interactor 13): Nephroblastoma (ORPHA:654, occasional)
- WT1 (WT1 transcription factor): Nephroblastoma (ORPHA:654, occasional)

Phenotype: Varicocele
A varicocele is a widening of the veins along the spermatic cord, leading to enlarged, twisted veins in the scrotum, and manifested clinically by a painless testicle lump, scrotal swelling, or bulge in the scrotum.
Identifier: HP:0012871
Synonyms: Vaginal varicocele
Parent terms: is a Abnormal scrotum morphology
